peptide antigen binding
Homo sapiens, Harmonizome dataset GO Molecular Function Annotations 2015

Interacting selectively and non-covalently with an antigen peptide. (Gene Ontology, GO_0042605)

Link: http://amigo.geneontology.org/amigo/term/GO:0042605
Set type: molecular function

Genes (28):
- AZGP1 (alpha-2-glycoprotein 1, zinc-binding)
- CD209 (CD209 molecule)
- CLEC4M (C-type lectin domain family 4 member M)
- DHCR24 (24-dehydrocholesterol reductase)
- HFE (homeostatic iron regulator)
- HLA-DPA1 (major histocompatibility complex, class II, DP alpha 1)
- HLA-DPB1 (major histocompatibility complex, class II, DP beta 1)
- HLA-DQB1 (major histocompatibility complex, class II, DQ beta 1)
- HLA-DRA (major histocompatibility complex, class II, DR alpha)
- HLA-DRB1 (major histocompatibility complex, class II, DR beta 1)
- HLA-DRB3 (major histocompatibility complex, class II, DR beta 3)
- HLA-DRB5 (major histocompatibility complex, class II, DR beta 5)
- HLA-E (major histocompatibility complex, class I, E)
- HLA-F (major histocompatibility complex, class I, F)
- HLA-G (major histocompatibility complex, class I, G)
- MAML1 (mastermind like transcriptional coactivator 1)
- MR1 (major histocompatibility complex, class I-related)
- RAET1E (retinoic acid early transcript 1E)
- RAET1G (retinoic acid early transcript 1G)
- RAET1L (retinoic acid early transcript 1L)
- SLC7A5 (solute carrier family 7 member 5)
- SLC7A8 (solute carrier family 7 member 8)
- SLC7A9 (solute carrier family 7 member 9)
- TAP1 (transporter 1, ATP binding cassette subfamily B member)
- TAPBP (TAP binding protein)
- ULBP1 (UL16 binding protein 1)
- ULBP2 (UL16 binding protein 2)
- ULBP3 (UL16 binding protein 3)
